Gene list: Protoporphyria
Species: Homo sapiens
Database: Enrichr library Rare Diseases AutoRIF Gene Lists
Set type: genes associated with a disease
Resource: https://amp.pharm.mssm.edu/geneshot/

Genes (105):
- SUCLA2 (succinate-CoA ligase ADP-forming subunit beta)
- CYP7B1 (cytochrome P450 family 7 subfamily B member 1)
- MARS1 (methionyl-tRNA synthetase 1)
- GDF15 (growth differentiation factor 15)
- GAPDH (glyceraldehyde-3-phosphate dehydrogenase)
- ABCB10 (ATP binding cassette subfamily B member 10)
- TF (transferrin)
- MAF (MAF bZIP transcription factor)
- UROS (uroporphyrinogen III synthase)
- PAH (phenylalanine hydroxylase)
- HMBS (hydroxymethylbilane synthase)
- G6PD (glucose-6-phosphate dehydrogenase)
- BCRP1 (BCR pseudogene 1)
- MMUT (methylmalonyl-CoA mutase)
- HTRA1 (HtrA serine peptidase 1)
- ABO (ABO, alpha 1-3-N-acetylgalactosaminyltransferase and alpha 1-3-galactosyltransferase)
- CYP3A5 (cytochrome P450 family 3 subfamily A member 5)
- CBLIF (cobalamin binding intrinsic factor)
- CYP3A4 (cytochrome P450 family 3 subfamily A member 4)
- ADA (adenosine deaminase)
- UROD (uroporphyrinogen decarboxylase)
- ACD (ACD shelterin complex subunit and telomerase recruitment factor)
- HNF4A (hepatocyte nuclear factor 4 alpha)
- EPGN (epithelial mitogen)
- HP (haptoglobin)
- CRB3 (crumbs cell polarity complex component 3)
- GRP (gastrin releasing peptide)
- ARC (activity regulated cytoskeleton associated protein)
- DDC (dopa decarboxylase)
- ABCB7 (ATP binding cassette subfamily B member 7)
- TRPA1 (transient receptor potential cation channel subfamily A member 1)
- DAP (death associated protein)
- HBEGF (heparin binding EGF like growth factor)
- NQO1 (NAD(P)H quinone dehydrogenase 1)
- ABCG2 (ATP binding cassette subfamily G member 2 (JR blood group))
- CPO (carboxypeptidase O)
- TRPV1 (transient receptor potential cation channel subfamily V member 1)
- POLE (DNA polymerase epsilon, catalytic subunit)
- C5 (complement C5)
- HEXA (hexosaminidase subunit alpha)
- KIN (Kin17 DNA and RNA binding protein)
- NDP (norrin cystine knot growth factor NDP)
- ALAS2 (5'-aminolevulinate synthase 2)
- HPRT1 (hypoxanthine phosphoribosyltransferase 1)
- SCD (stearoyl-CoA desaturase)
- HLA-A (major histocompatibility complex, class I, A)
- TPO (thyroid peroxidase)
- CLPX (caseinolytic mitochondrial matrix peptidase chaperone subunit X)
- TG (thyroglobulin)
- ABCB4 (ATP binding cassette subfamily B member 4)
- EGF (epidermal growth factor)
- SFN (stratifin)
- C2 (complement C2)
- FABP7 (fatty acid binding protein 7)
- CYP2A6 (cytochrome P450 family 2 subfamily A member 6)
- MX1 (MX dynamin like GTPase 1)
- NFE2 (nuclear factor, erythroid 2)
- ABCB1 (ATP binding cassette subfamily B member 1)
- PPOX (protoporphyrinogen oxidase)
- CARS1 (cysteinyl-tRNA synthetase 1)
- RHO (rhodopsin)
- JMJD6 (jumonji domain containing 6, arginine demethylase and lysine hydroxylase)
- SLC25A37 (solute carrier family 25 member 37)
- AGA (aspartylglucosaminidase)
- LAT (linker for activation of T cells)
- EREG (epiregulin)
- C3 (complement C3)
- SMARCA4 (SWI/SNF related BAF chromatin remodeling complex subunit ATPase 4)
- U2AF2 (U2 small nuclear RNA auxiliary factor 2)
- CDKN1A (cyclin dependent kinase inhibitor 1A)
- PUS1 (pseudouridine synthase 1)
- COIL (coilin)
- EPO (erythropoietin)
- ALAS1 (5'-aminolevulinate synthase 1)
- POMC (proopiomelanocortin)
- HEYL (hes related family bHLH transcription factor with YRPW motif like)
- HFE (homeostatic iron regulator)
- AIP (AHR interacting HSP90 co-chaperone)
- MC1R (melanocortin 1 receptor)
- CD36 (CD36 molecule (CD36 blood group))
- ERG (ETS transcription factor ERG)
- BCR (BCR activator of RhoGEF and GTPase)
- HMOX1 (heme oxygenase 1)
- EGFR (epidermal growth factor receptor)
- OTC (ornithine transcarbamylase)
- TET2 (tet methylcytosine dioxygenase 2)
- BTC (betacellulin)
- ZMYM3 (zinc finger MYM-type containing 3)
- MAP1A (microtubule associated protein 1A)
- BLM (BLM RecQ like helicase)
- PKLR (pyruvate kinase L/R)
- FECH (ferrochelatase)
- HAMP (hepcidin antimicrobial peptide)
- FANCM (FA complementation group M)
- HEBP1 (heme binding protein 1)
- CYP2E1 (cytochrome P450 family 2 subfamily E member 1)
- SP1 (Sp1 transcription factor)
- NFE2L2 (NFE2 like bZIP transcription factor 2)
- CPOX (coproporphyrinogen oxidase)
- ITCH (itchy E3 ubiquitin protein ligase)
- MGMT (O-6-methylguanine-DNA methyltransferase)
- AREG (amphiregulin)
- GPT (glutamic--pyruvic transaminase)
- NARS1 (asparaginyl-tRNA synthetase 1)
- CD34 (CD34 molecule)
